GO term: negative regulation of mast cell degranulation
Species: Bos taurus
Database: Gene Ontology annotations
Description: Any process that stops, prevents, or reduces the rate of mast cell degranulation.
Identifier: GO:0043305
Synonyms: down regulation of mast cell degranulation; down-regulation of mast cell degranulation; downregulation of mast cell degranulation; negative regulation of mast cell granule exocytosis
Parent terms: is a negative regulation of myeloid leukocyte mediated immunity; is a negative regulation of leukocyte degranulation; is a regulation of mast cell degranulation
Regulates: negatively regulates mast cell degranulation
Aspect: biological process
Evidence codes: IEA electronic annotation

Genes annotated directly (1):
- CD84 (CD84 molecule): involved in, IEA
